# choline kinase activity

Organism: Caenorhabditis elegans
Source: Gene Ontology annotations
Aspect: molecular function
Evidence codes: EXP inferred from experiment; IBA biological aspect of ancestor; IDA direct assay; IEA electronic annotation

Catalysis of the reaction: ATP + choline = ADP + choline phosphate + 2 H+.

Genes annotated directly (6):
- cka-1 (Choline/ethanolamine kinase): enables, IDA PMID:12758145; IBA
- ckb-2 (Choline kinase B2): enables, IDA PMID:12758145; IEA; IBA
- ckb-3 (Putative choline kinase B3): enables, IEA; IBA
- ckb-1 (Choline kinase B1): enables, IEA; IBA
- ckb-4 (Choline/ethanolamine kinase): enables, IDA PMID:12758145; IBA
- cka-2 (Choline kinase A2): enables, IDA PMID:12758145; EXP PMID:14960577; IEA; IBA

Identifier: GO:0004103
Parent terms: is a kinase activity; is a phosphotransferase activity, alcohol group as acceptor
